Set: GOBP_REGULATION_OF_EXOCYTOSIS
Species: Homo sapiens
Database: MSigDB 2026.2.Hs, GO biological process
Description: regulation of exocytosis
Exact source: GO:0017157

Members (174):
ADGRE2, CCR2, CD160, P2RX1, TPCN2, VAMP7, RAB37, RAP1A, PREPL, CALM3, SEPTIN5, C9orf72, STXBP2, RIMS4, RPH3A, VAMP2, SYT17, SMPD3, RAB3D, CDK5, MC5R, ITGB2, RAB33B, POMC, NLGN1,
ANXA1, VPS4A, CLASP1, RAB3GAP1, STX4, CARTPT, GNAI2, FGG, SYT2, SYT7, RAB27B, KCNB1, SYT4, ATP9A, VAMP8, CSPG5, FBXO45, GATA1, GPX5, SYT6, SEPTIN1, ANXA2, SDC4, STX1A, P2RY1,
RAB26, CASK, IL1RAPL1, FMR1, CADPS2, SYT8, SPI1, FGB, SYT9, SYT12, VPS4B, SNX4, LRRK2, RAB15, CPLX1, RUFY4, ZP3, STAM, GAB2, SNAPIN, CD84, PDCD6IP, STXBP5, SNCA, CACNA1B,
SDCBP, RALA, SEPTIN4, RAP1BL, SYT15, UNC13D, FES, TSG101, SV2B, SPHK2, HYAL3, SYN1, EXPH5, PDPK1, WNT7A, AP1G1, CBARP, CEACAM1, RIMS1, LGALS9, TRPV6, RPH3AL, REST, ADORA3, HGS,
BAIAP3, RAB27A, SV2C, NPY, STXBP6, PLA2G3, TAC1, S100A10, SNF8, HAP1, ADRA2A, RAP1B, SYT1, HLA-F, GATA2, KLRC2, GPR151, DOC2A, SYT5, NCKAP1L, ITGAM, PRKCA, CHMP2A, PPFIA2, STXBP1,
WDR41, VPS18, LAMP1, LGI3, RIMS2, LYN, SCAMP5, DOC2B, ATP13A2, IFNG, SDC1, FGR, SYK, SMCR8, FERRY3, RAB21, FCGR2B, FGA, CLASP2, PRKCG, RAB2B, SYT10, RAC2, STXBP3, SYT11,
DTNBP1, FBXL20, RAB5A, SLC4A8, RAB9A, F2RL1, PPP3CA, CADPS, RAB7A, PRKCB, CACNB4, CD177, PRKN, CD300A, DVL1, SYT13, RIMS3, CPLX2, MICAL1, NSF, SYT3, RAB3A, CPLANE2, SYTL4
